# Majeed syndrome

Organism: Mus musculus
Source: Alliance of Genome Resources disease annotations
Evidence codes: IEA electronic annotation

An autoinflammatory disease characterized by characterized by chronic recurrent multifocal osteomyelitis (CRMO) and congenital dyserythropoietic anemia that has material basis in homozygous mutation in the LPIN2 gene on chromosome 18p11.

Associated genes (1):
- Lpin2 (lipin 2): implicated via orthology, IEA based on LPIN2 (Hsa)

Identifier: DOID:0061224
Synonyms: chronic recurrent multifocal osteomyelitis 1, with congenital dyserythropoietic anemia, with or without neutrophilic dermatosis; Chronic recurrent multifocal osteomyelitis, congenital; Chronic Recurrent Multifocal Osteomyelitis, Congenital Dyserythropoietic Anemia, and Neutrophilic Dermatosis; chronic recurrent multifocal osteomyelitis-congenital dyserythropoietic anemia-neutrophilic dermatosis syndrome; Congenital dyserythropoietic anemia and chronic recurrent multifocal osteomyelitis; CRMO1
Parent terms: is a autosomal recessive disease; is a autoinflammatory disease; is a chronic recurrent multifocal osteomyelitis; is a congenital dyserythropoietic anemia
